Organism: Bos taurus
Source: Gene Ontology annotations
Aspect: cellular component
Evidence codes: IBA biological aspect of ancestor; IDA direct assay; IEA electronic annotation

Genes annotated directly (3):
- CHGA (chromogranin A): is active in, IBA | located in, IDA PMID:1304892
- CTSV (cathepsin V): located in, IDA PMID:12869695; IEA
- SLC18A2 (solute carrier family 18 member A2): located in, IDA PMID:7902299

Genes annotated directly: located in, IEA (10):
SERPINA3-3, CLU, SERPINA3-7, SERPINA3-1, SERPINA3-6, A0A3Q1N535, DNM1, SERPINA3-2, SERPINA3, SERPINA3-8

Shown not to apply (1):
- ARF1 (ADP ribosylation factor 1): located in, IDA PMID:9006918

Further genes annotated to more specific terms (14):
CYB561 DNAJC5 ANXA8L1 ANXA4 ANXA11 SLC17A9 PENK ANXA7 SYP SYT1 ATP8A1 ANXA6 ANXA3 DBH

GO term: chromaffin granule
Specialized secretory vesicle found in the cells of adrenal glands and various other organs, which is concerned with the synthesis, storage, metabolism, and secretion of epinephrine and norepinephrine.
Identifier: GO:0042583
Parent terms: is a secretory granule
Child terms with annotated genes: chromaffin granule lumen (2); chromaffin granule membrane (14)
